# mianserin CTD 00006332

Organism: Homo sapiens
Source: Enrichr library DSigDB
Set type: genes related to a drug: targets, kinase assay hits, perturbation signatures and literature links
Resource: http://tanlab.ucdenver.edu/DSigDB/DSigDBv1.0/

Genes (16):
DRD1, FGF4, GSC, HSPA5, HTR2A, HTR2B, HTR2C, HTR3A, HTR4, HTR6, HTR7, ID2, PRKCA, SLC22A2, SLC22A6, SOX17
